Organism: Homo sapiens
Source: miEAA, NPInter mature

microRNAs (1):
- hsa-miR-106a-3p

microRNA set: RP11-510J16.3
